Drugs and their targets in the Therapeutic Target Database (DSigDB)
Organism: Homo sapiens

CHEMBL262598: inhibitor of FDPS
CHEMBL259192: inhibitor of FDPS
Aredia: inhibitor of FDPS; drug s of FDPS
CHEMBL408745: inhibitor of FDPS
Zoledronic acid: inhibitor of FDPS; drug s of FDPS
Lead(II) acetate: inhibitor of FECH
Methyl aminolevulinate: activator of FECH; drug s of FECH
N-METHYLMESOPORPHYRIN CONTAINING COPPER: inhibitor of FECH
N-METHYLMESOPORPHYRIN: inhibitor of FECH
TAK-875: drug s of FFAR1
5-Amino-2-naphthalenesulfonic acid: inhibitor of FGF1
naphthalene-1,3,6-trisulfonic acid: inhibitor of FGF1
Sucrose octasulfate: inhibitor of FGF1
AC1NRDG1: inhibitor of FGF2
1,4-Dideoxy-O2-Sulfo-Glucuronic Acid: inhibitor of FGF2
3-[(3-methoxyphenyl)methyl]-1H-pyrrolo[2,3-b]pyridine: inhibitor of FGFR1
NVP-BGJ398: drug s of FGFR1
AZD-4547: drug s of FGFR1
CHEMBL480356: inhibitor of FGFR1
CHEMBL315546: inhibitor of FGFR1, FGFR2, RET
Vargatef: drug s of FGFR1, FLT1
AAL-993: inhibitor of FGFR1, FLT1, KDR
BMS-695735: inhibitor of FGFR1, IGF1R
3-(2-Benzoimidazolyl)-2-quinolinone: inhibitor of FGFR1, PDGFRB, KDR
pentosan polysulfate: inhibitor of FGFR2; drug s of FGFR2
Platelet factor 4 (59-70): inhibitor of FGFR2
Brivanib alaninate: inhibitor of FGFR3; drug s of FGFR3
Dovitinib: multitarget of FGFR3; inhibitor of FGFR3; drug s of FGFR3
trapidil: inhibitor of FGFR3
AEE 788: multitarget of FGFR3, FGFR2; inhibitor of FGFR3, FGFR2; drug s of FGFR3, FGFR2
9-Hydroxyellipticine: inhibitor of FGFR3, PDGFRA, KIT
Elliptinium: inhibitor of FGFR3, PDGFRA, KIT
ADENOSINE MONOTUNGSTATE: inhibitor of FHIT
D-(-)-Fructose: inhibitor of FHIT
p1-p2-methylene-p3-thio-diadenosine triphosphate: inhibitor of FHIT
FKB-001: inhibitor of FKBP1A
gpi-1046: inhibitor of FKBP1A
33577-16-1: inhibitor of FKBP1A
UNII-0709BVY57W: ligand of FKBP1A; drug s of FKBP1A
C32-O-(1-METHYL-INDOL-5-YL) 18-HYDROXY-ASCOMYCIN: inhibitor of FKBP1A
